Organism: Mus musculus
Source: Gene Ontology annotations
Aspect: molecular function
Evidence codes: EXP inferred from experiment; IEA electronic annotation; ISO sequence orthology; ISS sequence or structural similarity

Genes annotated directly (6):
- Hr (Hr, lysine demethylase and nuclear receptor corepressor): enables, IEA
- Kdm1a (lysine (K)-specific demethylase 1A): enables, IEA; ISS; ISO
- Kdm3a (lysine (K)-specific demethylase 3A): enables, IEA; ISS; ISO
- Kdm3b (KDM3B lysine (K)-specific demethylase 3B): enables, IEA
- Kdm7a (lysine (K)-specific demethylase 7A): enables, EXP PMID:20194436; IEA; ISO
- Phf8 (PHD finger protein 8): enables, IEA; ISS; ISO

GO term: histone H3K9me/H3K9me2 demethylase activity
Catalysis of the removal of a methyl group from a di or a monomethyl-lysine residue at position 9 of the histone H3 protein. This is a dioxygenase reaction that is dependent on Fe(II) and 2-oxoglutarate.
Identifier: GO:0140683
Synonyms: histone H3-di/monomethyl-lysine-9 demethylase activity
Parent terms: is a 2-oxoglutarate-dependent dioxygenase activity; is a histone H3K9 demethylase activity
